Organism: Saccharomyces cerevisiae
Source: YeastEnrichr library GO Molecular Function 2018
Set type: genes annotated to a Gene Ontology molecular function

Genes (47):
ARR2, CDC14, CDC55, DCR2, FCP1, GLC7, LTP1, MIH1, MSG5, NEM1, OCA1, OCA2, OCA4, OCA6, PHO13, PPG1, PPH21, PPH22, PPH3, PPQ1, PPS1, PPT1, PPZ1, PPZ2, PSR1,
PSR2, PTC1, PTC2, PTC3, PTC4, PTC5, PTC6, PTC7, PTP1, PTP2, PTP3, SAP4, SDP1, SIA1, SIT4, SIW14, SPO7, SSU72, TIM50, TPD3, YCH1, YVH1

Set: phosphoprotein phosphatase activity (GO:0004721)
